Organism: Homo sapiens
Source: Probes & Drugs

Targets (4):
- LMNA (lamin A/C): biochemical pActivity 5.05
- MAPT (microtubule associated protein tau): biochemical pActivity 4.9
- POLB (DNA polymerase beta): biochemical pActivity 5.95
- AMPC: biochemical pActivity 6.2

Compound: PD228619
